# histone H1N76/N77 asparagine deamidase activity

Organism: Canis lupus familiaris
Source: Gene Ontology annotations
Aspect: molecular function
Evidence codes: IEA electronic annotation

Catalysis of the reaction: histone H1 L-asparagine [positions 76 and 77] + H2O = histone H1 L-aspartate [positions 76 and 77] + NH4+.

Genes annotated directly (1):
- CTPS1 (CTP synthase 1): enables, IEA

Identifier: GO:0160264
Parent terms: is a histone H1 asparagine deamidase activity
